GO term: regulation of vesicle-mediated transport
Species: Gallus gallus
Database: Gene Ontology annotations
Description: Any process that modulates the rate, frequency, or extent of vesicle-mediated transport, the directed movement of substances, either within a vesicle or in the vesicle membrane, into, out of or within a cell.
Identifier: GO:0060627
Parent terms: is a regulation of cellular process; is a regulation of transport
Regulates: regulates vesicle-mediated transport
Child terms with annotated genes: regulation of exocytosis (81); regulation of vesicle fusion (24); regulation of Golgi to plasma membrane protein transport (9); regulation of receptor-mediated endocytosis (51); regulation of ER to Golgi vesicle-mediated transport (9); regulation of synaptic vesicle cycle (7); regulation of retrograde transport, endosome to Golgi (3); regulation of retrograde vesicle-mediated transport, Golgi to ER (1); regulation of early endosome to late endosome transport (14); regulation of endocytic recycling (10); regulation of caveolin-mediated endocytosis (3)
Aspect: biological process
Evidence codes: IBA biological aspect of ancestor; IEA electronic annotation; ISS sequence or structural similarity

Genes annotated directly (7):
- PLD1 (phospholipase D1): involved in, IBA
- TMEM251 (transmembrane protein 251): involved in, ISS
- MBTPS1 (membrane bound transcription factor peptidase, site 1): involved in, IEA
- RAB11FIP3 (RAB11 family interacting protein 3): involved in, IEA
- DYNC1LI1 (dynein cytoplasmic 1 light intermediate chain 1): involved in, IEA; ISS
- RAB11A (RAB11A, member RAS oncogene family): involved in, IEA
- WDR44 (WD repeat domain 44): involved in, IBA; IEA

Further genes annotated to more specific terms (181):
SH3TC2, ATAD1, ZNRF2, IQSEC1, SYTL4, C2CD5, OPHN1, RSPO1, RINT1, VPS4B, CCDC32, BVES, FGR, RAB28, WDR54, UNC119, RIMS1, NCKAP1L, DNAJC5, ANXA1, SYT13, RIMS4, ZNRF1, RAB33B, SYT17,
SYT9, RIMBP2, CACNA1G, CADPS, LAMP1, ATP13A2, RAB37, SYK, NCDN, TPCN2, FMR1, RIMS3, CNST, BMP2K, SFRP4, SYT4, SYT1, SYT6, SV2C, SHISA5, RALA, SYT7, INSR, VAC14, CACNA1F,
SMAP1, SORL1, CBARP, CBL, STAM, USH1G, LOC107049991, ARHGAP8, SEPTIN4, SLC4A8, SNX4, ARHGDIA, NF2L, BSN, SNF8, CPLX2, RPH3A, ADIPOQ, HYAL3, EZR, LDLRAP1, FBXO45, CHMP2A, RACK1, DENND10,
EGF, FES, VPS18, STXBP1, OSGIN1, CSK, NF2, DTNBP1, MAP2K2, C12orf4, SUSD4, SYT11, DVL1, LRPAP1, SDC1, PPP3R1, SYT8, ATP9A, ANKRD27, SYT10, ANKRD13D, C9orf72, MSN, FBXL20, RAP1B,
GRASP, IQSEC3, RABEP1, CPLX4, ABHD17A, AAK1, ARFIP1, FGG, SV2B, NEU3, CSPG5, UNC13D, RPH3AL, ANKRD13A, ATP2C1, YIPF5, RNF139, CLU, LYPLAL1, SEPTIN2L, VPS4A, CD63, HGS, ACSL3, PICK1,
A0A8V1AB59, PTPN23, RAB3A, B2M, TBC1D20, MC5R, ANKRD13B, EXPH5, ITGB2, DRD4, GREM1, CADPS2, BICD1, RAB7A, CHMP3, INPP5F, DAB2, ITGB3, DGKD, RAB21, LYPLA1, AP1G1, LOC769223, PSEN1, PROM2,
SDCBP, STXBP5L, TBC1D5, DNAJC13, PCSK9, CPLX3, PRKCB, VAMP4, NRG1, PREPL, HIP1, PKDCCA, SDC4, PICALM, PARK2, LOC107051449, CACNA1S, SRC, MAP2K1, RIMS2, SYT15, PPT1, ACTN2, FGB, CACNB4,
RDX, CPLX1, STX18, LRRK2, GAS1, DOC2B
